Disease: Joubert syndrome 30
Species: Caenorhabditis elegans
Database: Alliance of Genome Resources disease annotations
Description: A Joubert syndrome that has material basis in homozygous or compound heterozygous mutation in the ARMC9 gene on chromosome 2q37.
Identifier: DOID:0080275
Synonyms: ARMC9-RELATED CONDITION; ARMC9-RELATED DISORDERS; ARMC9-related Joubert syndrome; JBTS30
Parent terms: is a Joubert syndrome
Evidence codes: IEA electronic annotation

Associated genes (1):
- F59G1.4 (LisH domain-containing protein;VQ domain-containing protein): implicated via orthology, IEA based on ARMC9 (Hsa)
